# tyrosyl-tRNA aminoacylation

Organism: Candidozyma auris
Source: Gene Ontology annotations
Aspect: biological process
Evidence codes: IEA electronic annotation

The process of coupling tyrosine to tyrosyl-tRNA, catalyzed by tyrosyl-tRNA synthetase. The tyrosyl-tRNA synthetase is a class-I synthetase. The activated amino acid is transferred to the 2'-OH group of a tyrosine-accetping tRNA. The 2'-O-aminoacyl-tRNA will ultimately migrate to the 3' position via transesterification.

Genes annotated directly (3):
- B9J08_001797: acts upstream of or within, IEA
- CJI97_001191: acts upstream of or within, IEA
- CJI97_002458: acts upstream of or within, IEA

Identifier: GO:0006437
Parent terms: is a tRNA aminoacylation for protein translation
